Phenotype: Postnatal macrocephaly
Species: Homo sapiens
Database: Human Phenotype Ontology gene annotations
Description: The postnatal development of an abnormally large skull (macrocephaly).
Identifier: HP:0005490
Synonyms: Macrocephaly, postnatal
Parent terms: is a Macrocephaly

Genes with this phenotype in their diseases (10):
- GNB1 (G protein subunit beta 1): intellectual developmental disorder, autosomal dominant 42 (OMIM:616973, 1/13)
- OPLAH (5-oxoprolinase, ATP-hydrolysing): 5-oxoprolinase deficiency (ORPHA:33572, occasional)
- HEPACAM (hepatic and glial cell adhesion molecule): Megalencephalic leukoencephalopathy with subcortical cysts (ORPHA:2478, frequent)
- GPRC5B (G protein-coupled receptor class C group 5 member B): Megalencephalic leukoencephalopathy with subcortical cysts (ORPHA:2478, frequent)
- FAM111A (FAM111 trypsin like peptidase A): Autosomal dominant Kenny-Caffey syndrome (ORPHA:93325, frequent)
- MED12 (mediator complex subunit 12): FG syndrome 1 (OMIM:305450)
- MLC1 (modulator of VRAC current 1): Megalencephalic leukoencephalopathy with subcortical cysts (ORPHA:2478, frequent)
- PTEN (phosphatase and tensin homolog): macrocephaly-autism syndrome (OMIM:605309, 3/3)
- PAK1 (p21 (RAC1) activated kinase 1): intellectual developmental disorder with macrocephaly, seizures, and speech delay (OMIM:618158)
- AQP4 (aquaporin 4): Megalencephalic leukoencephalopathy with subcortical cysts (ORPHA:2478, frequent)

Genes in whose patients this phenotype was looked for and not seen (1):
- SETD2 (SET domain containing 2, histone lysine methyltransferase): autosomal dominant intellectual developmental disorder 70 (OMIM:620157, 0/3); Rabin-Pappas syndrome (OMIM:620155, 0/12)
